Organism: Gallus gallus
Source: Gene Ontology annotations
Aspect: molecular function
Evidence codes: IEA electronic annotation

Genes annotated directly (1):
- LPGAT1 (lysophosphatidylglycerol acyltransferase 1): enables, IEA

GO term: 2-acylglycerophosphocholine O-acyltransferase activity
Catalysis of the reaction: 2-acyl-sn-glycero-3-phosphocholine + acyl-CoA = 1,2-diacyl-sn-glycero-3-phosphocholine + CoA.
Identifier: GO:0047190
Parent terms: is a acyltransferase activity, transferring groups other than amino-acyl groups
